Organism: Mus musculus
Source: Gene Ontology annotations
Aspect: biological process
Evidence codes: IMP mutant phenotype

Genes annotated directly (1):
- Sdhaf4: involved in, IMP PMID:24954416

GO term: positive regulation of succinate dehydrogenase activity
Any process that activates or increases the frequency, rate or extent of succinate dehydrogenase activity.
Identifier: GO:1904231
Synonyms: positive regulation of fumarate dehydrogenase activity; positive regulation of fumarate reductase activity; positive regulation of fumaric hydrogenase activity; positive regulation of succinate oxidoreductase activity; positive regulation of succinate:(acceptor) oxidoreductase activity; positive regulation of succinate:acceptor oxidoreductase activity
Parent terms: is a positive regulation of oxidoreductase activity
